# DNA recombination (GO:0006310)

Organism: Caenorhabditis elegans
Source: WormEnrichr library GO Biological Process 2018
Set type: genes annotated to a Gene Ontology biological process

Genes (11):
gen-1, xpg-1, wrn-1, him-6, ercc-1, exo-1, brc-2, rcq-5, msh-2, rad-51, K02F3.12
